# Hearing Loss, Bilateral

Organism: Mus musculus
Source: miEAA, MNDR mature

microRNAs (97):
mmu-let-7b-5p, mmu-let-7c-1-3p, mmu-let-7e-5p, mmu-let-7i-5p, mmu-miR-101a-5p, mmu-miR-10b-3p, mmu-miR-1198-3p, mmu-miR-1247-3p, mmu-miR-128-1-5p, mmu-miR-129-5p, mmu-miR-130a-5p, mmu-miR-130b-3p, mmu-miR-132-3p, mmu-miR-132-5p, mmu-miR-138-5p, mmu-miR-146a-5p, mmu-miR-146b-5p, mmu-miR-147-3p, mmu-miR-147-5p, mmu-miR-148a-5p, mmu-miR-148b-5p, mmu-miR-149-5p, mmu-miR-152-5p, mmu-miR-155-3p, mmu-miR-15a-3p,
mmu-miR-181b-1-3p, mmu-miR-182-3p, mmu-miR-185-5p, mmu-miR-186-3p, mmu-miR-187-3p, mmu-miR-190a-5p, mmu-miR-190b-5p, mmu-miR-1933-3p, mmu-miR-193a-3p, mmu-miR-193a-5p, mmu-miR-1943-5p, mmu-miR-1948-3p, mmu-miR-1948-5p, mmu-miR-195a-5p, mmu-miR-1960, mmu-miR-1968-5p, mmu-miR-196a-5p, mmu-miR-200b-3p, mmu-miR-205-5p, mmu-miR-210-5p, mmu-miR-212-3p, mmu-miR-212-5p, mmu-miR-222-5p, mmu-miR-224-5p, mmu-miR-25-3p,
mmu-miR-25-5p, mmu-miR-27a-5p, mmu-miR-27b-5p, mmu-miR-297a-5p, mmu-miR-298-5p, mmu-miR-29b-1-5p, mmu-miR-301a-5p, mmu-miR-3057-5p, mmu-miR-3066-3p, mmu-miR-3068-5p, mmu-miR-3069-3p, mmu-miR-3091-3p, mmu-miR-30b-5p, mmu-miR-320-3p, mmu-miR-328-3p, mmu-miR-335-3p, mmu-miR-335-5p, mmu-miR-3470a, mmu-miR-3470b, mmu-miR-3473d, mmu-miR-34a-5p, mmu-miR-34b-3p, mmu-miR-34b-5p, mmu-miR-34c-3p, mmu-miR-34c-5p,
mmu-miR-365-2-5p, mmu-miR-3963, mmu-miR-410-3p, mmu-miR-425-3p, mmu-miR-450a-5p, mmu-miR-450b-5p, mmu-miR-455-3p, mmu-miR-467d-5p, mmu-miR-5099, mmu-miR-5107-5p, mmu-miR-5128, mmu-miR-574-5p, mmu-miR-582-3p, mmu-miR-598-3p, mmu-miR-6399, mmu-miR-6539, mmu-miR-671-5p, mmu-miR-677-5p, mmu-miR-873a-5p, mmu-miR-92a-1-5p, mmu-miR-96-3p, mmu-miR-98-3p
